microRNA set: S1PR2
Species: Homo sapiens
Database: miEAA, miRTarBase mature

microRNAs (91):
hsa-miR-10a-5p, hsa-miR-10b-5p, hsa-miR-1273h-5p, hsa-miR-128-3p, hsa-miR-1285-3p, hsa-miR-130a-3p, hsa-miR-130b-3p, hsa-miR-148a-3p, hsa-miR-148b-3p, hsa-miR-149-3p, hsa-miR-152-3p, hsa-miR-19a-3p, hsa-miR-19b-3p, hsa-miR-216a-3p, hsa-miR-24-3p, hsa-miR-301a-3p, hsa-miR-301b-3p, hsa-miR-30b-3p, hsa-miR-30c-1-3p, hsa-miR-30c-2-3p, hsa-miR-3122, hsa-miR-3185, hsa-miR-3187-5p, hsa-miR-3190-5p, hsa-miR-339-5p,
hsa-miR-3606-5p, hsa-miR-3613-3p, hsa-miR-3666, hsa-miR-3681-3p, hsa-miR-3689a-3p, hsa-miR-3689b-3p, hsa-miR-3689c, hsa-miR-3714, hsa-miR-371a-5p, hsa-miR-371b-5p, hsa-miR-372-5p, hsa-miR-373-5p, hsa-miR-3913-5p, hsa-miR-3926, hsa-miR-4252, hsa-miR-4295, hsa-miR-4421, hsa-miR-4433a-3p, hsa-miR-4493, hsa-miR-450a-1-3p, hsa-miR-4519, hsa-miR-454-3p, hsa-miR-4635, hsa-miR-4683, hsa-miR-4684-5p,
hsa-miR-4728-5p, hsa-miR-4767, hsa-miR-4768-3p, hsa-miR-4786-5p, hsa-miR-4793-3p, hsa-miR-488-3p, hsa-miR-508-5p, hsa-miR-5189-5p, hsa-miR-548c-3p, hsa-miR-548s, hsa-miR-5693, hsa-miR-5699-3p, hsa-miR-593-3p, hsa-miR-6073, hsa-miR-6089, hsa-miR-612, hsa-miR-616-5p, hsa-miR-6502-3p, hsa-miR-6512-3p, hsa-miR-6513-5p, hsa-miR-661, hsa-miR-6720-5p, hsa-miR-6721-5p, hsa-miR-6732-3p, hsa-miR-6779-5p,
hsa-miR-6780a-5p, hsa-miR-6785-5p, hsa-miR-6788-5p, hsa-miR-6799-5p, hsa-miR-6818-3p, hsa-miR-6849-3p, hsa-miR-6860, hsa-miR-6883-5p, hsa-miR-6888-5p, hsa-miR-6895-3p, hsa-miR-7106-5p, hsa-miR-766-3p, hsa-miR-769-5p, hsa-miR-7703, hsa-miR-887-5p, hsa-miR-939-3p
